# growth factor receptor binding

Organism: Homo sapiens
Source: Harmonizome dataset GO Molecular Function Annotations 2025
Set type: molecular function
Association: gene-molecular function associations from curated gene annotations
Measurement: association by literature curation

Interacting selectively and non-covalently with a growth factor receptor. (Gene Ontology, GO_0070851)

Genes (101):
- ADAM17 (ADAM metallopeptidase domain 17)
- AGR2 (anterior gradient 2, protein disulphide isomerase family member)
- AREG (amphiregulin)
- ARF4 (ARF GTPase 4)
- ATXN2 (ataxin 2)
- BTC (betacellulin)
- CCDC88A (coiled-coil and HOOK domain protein 88A)
- CD300LF (CD300 molecule like family member f)
- CNOT9 (CCR4-NOT transcription complex subunit 9)
- CNTF (ciliary neurotrophic factor)
- CSF3 (colony stimulating factor 3)
- EFEMP1 (EGF-like fibulin extracellular matrix protein 1)
- EGF (epidermal growth factor)
- EPGN (epithelial mitogen)
- ERAP1 (endoplasmic reticulum aminopeptidase 1)
- ERBB4 (erb-b2 receptor tyrosine kinase 4)
- EREG (epiregulin)
- ERN1 (endoplasmic reticulum to nucleus signaling 1)
- ESM1 (endothelial cell specific molecule 1)
- FER (FER tyrosine kinase)
- FGF1 (fibroblast growth factor 1)
- FGF10 (fibroblast growth factor 10)
- FGF12 (fibroblast growth factor 12)
- FGF13 (fibroblast growth factor 13)
- FGF14 (fibroblast growth factor 14)
- FGF16 (fibroblast growth factor 16)
- FGF19 (fibroblast growth factor 19)
- FGF20 (fibroblast growth factor 20)
- FGF21 (fibroblast growth factor 21)
- FGF22 (fibroblast growth factor 22)
- FGF3 (fibroblast growth factor 3)
- FGF4 (fibroblast growth factor 4)
- FGF5 (fibroblast growth factor 5)
- FGF6 (fibroblast growth factor 6)
- FGF9 (fibroblast growth factor 9)
- FRS2 (fibroblast growth factor receptor substrate 2)
- FRS3 (fibroblast growth factor receptor substrate 3)
- FYN (FYN proto-oncogene, Src family tyrosine kinase)
- GLMN (glomulin)
- GRAP (GRB2 related adaptor protein)
- GRB2 (growth factor receptor bound protein 2)
- HBEGF (heparin binding EGF like growth factor)
- HIP1 (huntingtin interacting protein 1)
- IL10 (interleukin 10)
- IL11 (interleukin 11)
- IL12A (interleukin 12A)
- IL12B (interleukin 12B)
- IL12RB1 (interleukin 12 receptor subunit beta 1)
- IL1B (interleukin 1 beta)
- IL1R1 (interleukin 1 receptor type 1)
- IL1RN (interleukin 1 receptor antagonist)
- IL2 (interleukin 2)
- IL21 (interleukin 21)
- IL23R (interleukin 23 receptor)
- IL3 (interleukin 3)
- IL36A (interleukin 36 alpha)
- IL36B (interleukin 36 beta)
- IL37 (interleukin 37)
- IL4 (interleukin 4)
- IL6 (interleukin 6)
- IL6R (interleukin 6 receptor)
- IL6ST (interleukin 6 cytokine family signal transducer)
- IL9 (interleukin 9)
- ITGA5 (integrin subunit alpha 5)
- ITGB3 (integrin subunit beta 3)
- JAK2 (Janus kinase 2)
- KL (klotho)
- KLB (klotho beta)
- LINGO1 (leucine rich repeat and Ig domain containing 1)
- MMACHC (metabolism of cobalamin associated C)
- NCSTN (nicastrin)
- NHERF1 (NHERF family PDZ scaffold protein 1)
- PDGFA (platelet derived growth factor subunit A)
- PDGFB (platelet derived growth factor subunit B)
- PDGFC (platelet derived growth factor C)
- PDGFD (platelet derived growth factor D)
- PDGFRA (platelet derived growth factor receptor alpha)
- PDGFRB (platelet derived growth factor receptor beta)
- PGF (placental growth factor)
- PIBF1 (progesterone immunomodulatory binding factor 1)
- PLSCR1 (phospholipid scramblase 1)
- PSEN1 (presenilin 1)
- PTPRJ (protein tyrosine phosphatase receptor type J)
- PYCARD (PYD and CARD domain containing)
- SACK1B (scaffolding CK1 anchoring protein B)
- SDCBP (syndecan binding protein)
- SEPSECS (Sep (O-phosphoserine) tRNA:Sec (selenocysteine) tRNA synthase)
- SHC1 (SHC adaptor protein 1)
- SNX1 (sorting nexin 1)
- SNX2 (sorting nexin 2)
- SNX4 (sorting nexin 4)
- TGFA (transforming growth factor alpha)
- TIMM50 (translocase of inner mitochondrial membrane 50)
- TLR5 (toll like receptor 5)
- TLR9 (toll like receptor 9)
- TNK2 (tyrosine kinase non receptor 2)
- TRIP6 (thyroid hormone receptor interactor 6)
- TSLP (thymic stromal lymphopoietin)
- VEGFA (vascular endothelial growth factor A)
- VEGFB (vascular endothelial growth factor B)
- VEGFD (vascular endothelial growth factor D)

Link: http://amigo.geneontology.org/amigo/term/GO:0070851
